Organism: Homo sapiens
Source: Harmonizome dataset PFOCR Pathway Figure Associations 2023
Set type: pathway

Genes (12):
- HSPB1 (heat shock protein family B (small) member 1)
- CASP8 (caspase 8)
- RAF1 (Raf-1 proto-oncogene, serine/threonine kinase)
- CSK (C-terminal Src kinase)
- BCL2 (BCL2 apoptosis regulator)
- STAT3 (signal transducer and activator of transcription 3)
- STAT1 (signal transducer and activator of transcription 1)
- BAD (BCL2 associated agonist of cell death)
- APAF1 (apoptotic peptidase activating factor 1)
- TNF (tumor necrosis factor)
- CASP3 (caspase 3)
- CYC1 (cytochrome c1)

Set: PMC1183194__F4
Pathway-analyses based on decreased (green) and increased (red) genes detected in fibrosarcoma cells after 24 h treatment with doxorubicin (Pathway Figure Optical Character Recognition, )
Study: PMC1183194
Link: https://pfocr.wikipathways.org/figures/PMC1183194__F4.html
